Organism: Homo sapiens
Source: Harmonizome dataset HMDB Metabolites of Enzymes
Set type: metabolite
Association: protein-metabolite associations by manual literature curation
Measurement: association by literature curation

Genes (34):
APOA1, APOA4, APOA5, APOB, APOC3, APOE, CD36, CEL, CES1, CETP, CPT1A, CPT1B, CPT2, DGAT1, DGAT2, LIPA, LIPC, LIPE, LIPF, LIPG, LPL, MGLL, MOGAT1, MOGAT2, MOGAT3,
MTTP, P4HB, PLB1, PNLIP, PNLIPRP1, PNLIPRP2, PNPLA3, PNPLA4, SLC27A1

Gene set: TG(24:0/20:3n6/20:4(8Z,11Z,14Z,17Z))
Link: http://www.hmdb.ca/metabolites/HMDB47456
